Organism: Drosophila melanogaster
Source: Alliance of Genome Resources disease annotations
Evidence codes: IEA electronic annotation

Associated genes (1):
- CG13744 (uncharacterized protein): implicated via orthology, IEA based on PLG (Hsa)

Further genes annotated to more specific terms (10):
Tl, Hml, Tehao, Src64B, Lamp1, Muc12Ea, Src42A, Toll-9, Muc11A, CG14507

Disease: conjunctivitis
A conjunctival disease characterized by an inflammation of the conjunctiva, the outermost layer of the eye and the inner surface of the eyelids.
Identifier: DOID:6195
Synonyms: conjunctivitides
Parent terms: is a conjunctival disease
Child terms with annotated genes: plasminogen deficiency type I (1); chronic conjunctivitis (9); keratoconjunctivitis (4)
